Organism: Homo sapiens
Source: Enrichr library ENCODE Histone Modifications 2015 (part 1 of 2)
Set type: genes marked by a histone modification in a cell type, from ChIP-seq
Resource: http://genome.ucsc.edu/ENCODE/downloads.html

Genes (2951):
AAA1, AAAS, ABCA1, ABCA17P, ABCA6, ABCA7, ABCB6, ABCC10, ABCD1, ABCG1, ABCG4, ABHD1, ABHD14B, ABR, ABRAXAS1, ACAN, ACCS, ACD, ACKR3, ACP3, ACSF2, ACSF3, ACSM3, ACTA2, ACTBL2,
ACTMAP, ACYP1, ADAM11, ADAR, ADCY10, ADCY3, ADCY5, ADGB, ADGRA1, ADGRB3, ADGRD1, ADGRD2, ADGRE5, ADGRF1, ADGRF2P, ADGRV1, ADORA1, ADORA3, ADPRH, ADPRS, ADSS1, ADTRP, AEN, AFMID, AGAP2,
AGBL2, AGER, AGO1, AGT, AGTR1, AGTRAP, AHCY, AIFM2, AK3, AK4, AKAP12, AKR1C3, AKR1C8, AKR1E2, ALB, ALDH18A1, ALDH7A1, ALDH8A1, ALDOC, ALG1, ALG13, ALG9, ALKBH2, ALKBH6, ALKBH7,
ALKBH8, ALOX15, ALOX5, ALOX5AP, ALOXE3, ALPK1, ALPK2, ALPP, ALX4, AMACR, AMBRA1, AMER2, AMIGO3, AMN, AMOT, ANGPT1, ANGPTL3, ANGPTL5, ANK2, ANKAR, ANKRD13B, ANKRD19P, ANKRD22, ANKRD30BL, ANKRD34B,
ANKRD45, ANKRD46, ANKRD53, ANKRD6, ANKRD65, ANKS4B, ANO3, ANO7, ANO9, ANOS1, ANTXR2, ANXA2P2, AP1G2, AP2B1, AP2M1, APBA3, APBB2, APH1A, APLNR, APOBEC3B, APOBEC3C, APOBEC3H, APOC1P1, APOC3, APOD,
APOL2, AQP5, ARAP3, ARB2BP, ARHGAP36, ARHGAP6, ARHGDIB, ARHGEF26, ARHGEF6, ARID5A, ARL11, ARL6IP5, ARL8B, ARMC12, ARMC3, ARMCX1, ARMCX3, ARMCX6, ARMH3, ARPIN, ARPIN-AP3S2, ARSB, ART1, ARTN, ARV1,
AS3MT, ASB16, ASGR1, ASGR2, ASNS, ASPA, ASPHD1, ASRGL1, ASS1, ATF6B, ATG16L1, ATG9B, ATL1, ATL3, ATMIN, ATOH7, ATP12A, ATP1B2, ATP2B2, ATP2C2, ATP5MC2, ATP5MC3, ATP5PB, ATP6V0D2, ATP6V0E1,
ATP6V0E2, ATP6V1B2, ATP6V1G2, ATP8B4, ATPAF1, ATXN3, ATXN7, ATXN7L3, AVPR2, B3GALT4, B3GALT5, B3GAT3, B4GALNT2, B4GALT3, BAIAP3, BAK1, BBS1, BBS5, BCAP31, BCAS2, BCAT1, BCHE, BCKDK, BCL11B, BCL2,
BCL2L11, BCL2L14, BCL2L15, BCOR, BCORL1, BCORP1, BDH2, BDNF, BEAN1, BEGAIN, BEND7, BEST1, BHLHA15, BHLHE41, BICDL3P, BICRA, BICRAL, BID, BIN3, BLID, BLTP3B, BMP2, BMP3, BMP7, BOD1,
BOK, BOLA1, BRCA2, BRINP1, BRK1, BST1, BTBD18, BTC, BTG3, BTN3A3, BUB3, C10orf67, C10orf88, C10orf90, C10orf95, C14orf132, C17orf75, C1orf115, C1orf198, C1orf216, C1orf226, C1orf54, C1QTNF1, C1QTNF2, C1R,
C1RL-AS1, C20orf141, C22orf39, C2CD4A, C2CD4B, C4BPA, C4orf51, C5, C5AR2, C5orf24, C5orf63, C6orf89, C7orf57, C8orf48, C8orf74, C9orf40, CA13, CA14, CA4, CA9, CABP1, CACNG6, CACYBP, CAD, CALB1,
CALCOCO2, CALCRL, CALHM2, CALHM5, CALY, CAND2, CAPN6, CAPN8, CAPN9, CAPS, CAPS2, CARD8-AS1, CARMN, CASP2, CASP4, CASP7, CASR, CATSPERE, CATSPERQ, CATSPERZ, CAVIN3, CBLN3, CBY3, CC2D2A, CCAR2,
CCDC106, CCDC112, CCDC120, CCDC134, CCDC144BP, CCDC146, CCDC149, CCDC162P, CCDC169, CCDC169-SOHLH2, CCDC175, CCDC181, CCDC198, CCDC54, CCDC69, CCDC70, CCDC71, CCDC71L, CCDC78, CCDC83, CCDC86, CCDC89, CCDC9, CCDC9B, CCL28,
CCL5, CCL7, CCN3, CCNA1, CCNB1IP1, CCND2, CCNDBP1, CCNH, CCNP, CCRL2, CCSER1, CD14, CD163L1, CD200, CD200R1L, CD24, CD2BP2, CD300LG, CD302, CD34, CD40, CD70, CD79A, CD80, CDA,
CDAN1, CDC16, CDC25B, CDC27, CDC42EP5, CDC42SE1, CDCP2, CDH10, CDH11, CDH15, CDH16, CDH18, CDHR2, CDHR4, CDHR5, CDIP1, CDK14, CDK15, CDK18, CDK5, CDKL1, CDKL4, CDKN1C, CDR2L, CDX2,
CEACAM1, CEACAM21, CEACAM6, CEBPE, CECR2, CEMP1, CENPI, CENPM, CENPS, CENPS-CORT, CES1, CES3, CES4A, CFAP126, CFAP141, CFAP144, CFAP161, CFAP300, CFAP46, CFAP52, CFAP58, CFAP65, CFAP73, CFAP92, CFAP95,
CFD, CFH, CFI, CFLAR-AS1, CGAS, CGNL1, CGREF1, CH25H, CHAF1B, CHD1, CHD8, CHD9, CHEK1, CHMP3, CHMP4A, CHMP6, CHN2, CHP2, CHRDL1, CHRDL2, CHRNA1, CHRNA6, CHRNB1, CHRNB2, CHRNB3,
CHRNB4, CHRNE, CHST4, CHST6, CHST7, CIBAR2, CIMAP1B, CIMAP1C, CIMIP2B, CIMIP2C, CIMIP6, CITED1, CKLF, CKLF-CMTM1, CLDN12, CLDN19, CLDN6, CLDND1, CLDND2, CLEC12B, CLEC2B, CLIC2, CLIC3, CLIP2, CLK2,
CLLU1, CLNS1A, CLPTM1, CLRN2, CLTRN, CLXN, CMAHP, CMTM3, CNIH3, CNN1, CNNM1, CNPY1, CNPY2, CNR2, CNRIP1, CNTD1, CNTN2, COA3, COA7, COASY, COG6, COIL, COL17A1, COL18A1-AS1, COL19A1,
COL21A1, COL22A1, COL23A1, COL25A1, COL28A1, COL2A1, COL6A4P1, COL8A2, COLGALT2, COLQ, COMMD5, COMMD7, COMMD8, COPB1, COQ10A, CORIN, COX19, COX6C, COX7A1, COXFA4L3, CPA2, CPA4, CPA6, CPB2, CPED1,
CPN1, CPNE1, CPNE6, CPS1, CPT1A, CPT2, CPZ, CR1, CRACR2B, CRB3, CRBN, CREB5, CRIP3, CRISPLD2, CRLF2, CRLF3, CRMA, CROCCP2, CRX, CRY2, CRYAA, CRYAB, CRYGC, CRYM, CSF2,
CSF2RA, CSF3, CSK, CSMD3, CSRNP2, CSTA, CSTF2, CSTPP1, CTDSP2, CTIF, CTSF, CTSH, CTTNBP2NL, CTXN1, CUL2, CUL5, CXCL8, CXCL9, CYB561D1, CYB5R1, CYP1A1, CYP2A6, CYP2B6, CYP2W1, CYP3A43,
CYP4F12, CYP4F3, CYRIA, CYTH4, DAAM1, DACH1, DACH2, DACT3, DAND5, DAO, DAPK3, DBIL5P, DCDC2, DCDC2B, DCHS2, DCTN1, DCTN4, DCTN6, DCUN1D2, DCXR, DDC, DDIAS, DDN, DDRGK1, DDX19B,
DDX3Y, DDX46, DDX56, DDX60, DEFB1, DEFB135, DEGS2, DENND1C, DENR, DEPTOR, DERL3, DET1, DGAT2, DGAT2L6, DGKA, DGKH, DGKK, DGLUCY, DHDH, DHH, DHRS12, DHTKD1, DHX15, DHX34, DHX40,
DHX58, DIAPH1, DIAPH2, DIO3OS, DIP2B, DIP2C-AS1, DIPK1B, DIRAS2, DIRC3, DIXDC1, DKFZp451B082, DLAT, DLG2, DLG3, DLK2, DLX3, DLX5, DMAC1, DMAC2, DMRT1, DMRT2, DMRTC2, DNA2, DNAAF6, DNAH12,
DNAH3, DNAH6, DNAI1, DNAJC18, DNAJC2, DNAJC28, DNAJC4, DNAJC5B, DNAJC6, DNALI1, DNASE1L2, DNASE1L3, DNLZ, DNMT3A, DNPH1, DOCK8-AS1, DOHH, DOK3, DOP1B, DPEP1, DPF3, DPH1, DPY19L2P3, DPYSL5, DQX1,
DRC1, DRC10, DRC12, DRC2, DRC5, DRD1, DSC2, DSTYK, DTX3, DTX3L, DUSP13B, DUSP19, DUSP26, DYNC1I2, DYNC2I2, EBF2, ECM1, ECM2, ECPAS, EDA, EDAR, EDARADD, EEF1E1, EEF1E1-BLOC1S5, EFCAB10,
EFCAB12, EFCC1, EFEMP1, EFEMP2, EFHB, EFHC2, EFNB1, EGF, EGFEM1P, EGR4, EHBP1, EID2B, EIF2AK1, EIF3M, EIF4E, EIF4E1B, EIF4EBP2, EIF4EBP3, ELAC1, ELK4, ELMOD2, ELOVL3, ELP2, ELP3, ELP6,
EMC9, EML6, EMX2OS, EN2, ENO2, ENO3, ENTPD3, ENTREP1, EPB41L4A-AS1, EPCAM, EPHA10, EPHA3, EPHA6, EPO, EPOR, EPS8L3, ERAP2, ERCC1, ERG, ERICH4, ERICH5, ERLIN2, ERLN, ERMP1, ERO1B,
ERVMER34-1, ESCO2, ESM1, ESPL1, ESRP1, ESX1, ESYT3, ETAA1, ETFBKMT, ETNK2, ETNPPL, ETS1, ETV1, ETV2, EVC2, EVI5, EVPL, EVPLL, EVX1, EXOC6B, EXOC7, EXOG, EXOSC10, EXOSC6, EXT2,
EYA1, EYS, EZH1, F10, F13B, F5, F7, F8, FAAH2, FAAP24, FADD, FADS6, FAIM, FAM110D, FAM133A, FAM149A, FAM162A, FAM163A, FAM167B, FAM169A, FAM169BP, FAM171A2, FAM181B, FAM186A, FAM219B,
FAM221A, FAM221B, FAM222B, FAM43A, FAM47E-STBD1, FAM50B, FAM53C, FAM81A, FANCL, FAS, FAS-AS1, FAT4, FAXDC2, FBLIM1, FBLN5, FBXL15, FBXL19, FBXL2, FBXO22, FBXO28, FBXO41, FBXO43, FBXO46, FBXO47, FCGRT,
FCHSD1, FCHSD2, FCRLA, FDPS, FDX2, FER, FER1L4, FER1L5, FER1L6-AS1, FERMT1, FERMT3, FETUB, FFAR2, FFAR4, FGD3, FGD4, FGF13, FGF17, FGF4, FGF9, FGFBP1, FGFBP2, FHL1, FIBIN, FIGLA,
FIGNL2, FKBP11, FKBP1B, FLACC1, FLII, FLJ21408, FLJ36777, FLJ43390, FLJ44511, FLJ45983, FLNC, FLT1, FLT3LG, FMO4, FNDC11, FOSB, FOXA3, FOXD2, FOXN3, FOXN4, FOXP2, FOXRED2, FREM2, FREM3, FRMD4B,
FRY, FST, FUCA2, FUT1, FUT2BP, FUT7, FXN, FXYD7, FZD6, GABRB2, GABRQ, GABRR3, GAD1, GADD45G, GADL1, GAL3ST4, GALC, GALK1, GALM, GALNT14, GALNT3, GALNT6, GALT, GAPVD1, GARNL3,
GAS2, GAS2L3, GASK1B, GATA3, GATAD1, GBA1, GBP2, GBP3, GCKR, GCOM1, GDPD3, GDPD4, GEM, GEMIN5, GEMIN8, GGACT, GGNBP1, GGT5, GGTA1P, GH2, GHDC, GHR, GHRL, GIMAP2, GINS3,
GIPR, GIT2, GJB1, GJB3, GJB4, GJC1, GJC2, GJC3, GJD2, GLIPR1L1, GLIS1, GLMP, GLRA2, GLRB, GLRX2, GLT8D2, GLUL, GLYATL1, GMEB1, GMNN, GNAL, GNAO1-AS1, GNAS, GNE, GNG13,
GNG2, GNG4, GNG8, GNMT, GOLM1, GOLT1A, GORASP2, GOT2, GP1BB, GPATCH1, GPC5, GPD1, GPD1L, GPHA2, GPHN, GPI, GPM6B, GPNMB, GPR132, GPR150, GPR156, GPR158, GPR161, GPR162, GPR183,
GPR19, GPR37, GPR37L1, GPR50, GPR68, GPR82, GPR87, GPRASP3, GPRC5B, GPX3, GRAMD1B, GREM2, GRIA2, GRIN2D, GRIN3A, GRIP1, GRM3, GRM8, GRN, GRPR, GSC, GSDMC, GSPT1, GSPT2, GSR,
GSTA2, GSTA3, GSTM3, GSTM4, GTF2H1, GTF3C3, GTF3C6, GTPBP3, GUCD1, GUCY1A1, GUSB, GUSBP11, GUSBP5, H1-0, H3C3, H3C6, H4C3, H4C4, HABP2, HACD3, HACD4, HACE1, HADH, HAGHL, HAL,
HAND1, HAND2-AS1, HAO1, HAPLN2, HAUS4, HAUS5, HAUS7, HBM, HCAR1, HCAR2, HCN4, HDAC10, HDDC3, HDHD3, HDX, HECTD3, HELT, HENMT1, HERC6, HERPUD1, HES1, HHAT, HIVEP3, HLA-L, HLCS,
HLTF, HM13, HMBS, HMCN1, HMGA1P7, HMOX2, HMSD, HNF1A-AS1, HNMT, HOPX, HOXA11, HOXA11-AS, HOXC10, HOXC11, HOXC13, HPGDS, HPS5, HPX, HRC, HRK, HSBP1L1, HSD17B14, HSD17B4, HSD17B6, HSD52,
HSF2BP, HSPB6, HTR1B, HYDIN, HYPK, ICAM1, IDO1, IFI16, IFI27, IFI27L2, IFI30, IFI35, IFI6, IFIT2, IFIT3, IFITM1, IFITM10, IFITM2, IFITM3, IFNGR1, IFNGR2, IFNK, IFNLR1, IFRD1, IFT172,
IGF1, IGFBP5, IGFL3, IGFL4, IGSF9, IKBKE, IKZF1, IKZF3, IL11RA, IL12A, IL12B, IL13RA1, IL15RA, IL17RB, IL18BP, IL1B, IL1RAPL2, IL20, IL22RA1, IL23A, IL27RA, IL2RG, IL31RA, IL32, IL34,
IL3RA, IL5RA, IL6, IL7, IL7R, ILDR1, ILDR2, IMPA1, INHA, INHBC, INHBE, INO80B, INO80B-WBP1, INPP5B, INPP5F, INPP5J, INSL4, INTS14, INTS6L, IP6K2, IPO7, IPO8, IPO9, IQCK, IQGAP3,
IRAG1-AS1, IRAK3, IRF6, IRF9, IRS4, ISG15, ISLR, ISOC2, ITGA10, ITGAD, ITGAX, ITGB2, ITIH6, ITLN1, ITM2A, IZUMO1, JADE3, JAM2, JCAD, JCHAIN, JPH1, JPH2, JPH4, KANK4, KAT2A,
KATNA1, KATNAL2, KATNBL1, KCNA4, KCNB2, KCND1, KCNH4, KCNH8, KCNJ10, KCNJ5-AS1, KCNJ6, KCNJ9, KCNK10, KCNK3, KCNK7, KCNN1, KCNN4, KCNT1, KCNV1, KCTD4, KDELR2, KDM5B, KEAP1, KIF12, KIF26B,
KIF3B, KIFBP, KLC2, KLF8, KLF9, KLHDC7A, KLHL11, KLHL13, KLHL23, KLHL3, KLHL41, KLK5, KLK8, KLRC2, KLRC3, KLRG2, KNG1, KNSTRN, KPNA1, KPRP, KPTN, KREMEN2, KRT10, KRT222, KRT4,
KRTAP10-2, KRTAP3-1, KRTAP4-4, KRTAP4-8, KRTAP5-4, KSR2, KTI12, L3MBTL1, L3MBTL3, LAGE3, LAMA4, LAS1L, LAT, LAT2, LATS2, LBP, LBX1-AS1, LCAT, LCE3D, LCLAT1, LCN15, LCN2, LCTL, LDAH, LDB3,
LDHA, LDHD, LDLRAD2, LDLRAD3, LDLRAP1, LEAP2, LEF1, LEKR1, LEMD2, LGALS12, LGALS2, LGALS3, LGALS3BP, LGALS4, LGR5, LGR6, LGSN, LHFPL1, LHFPL7, LIME1, LIMK2, LIN37, LIN7B, LINC00102, LINC00254,
LINC00323, LINC00410, LINC00460, LINC00482, LINC00486, LINC00488, LINC00518, LINC00574, LINC00652, LINC00670, LINC00685, LINC00862, LINC01546, LINC01549, LINC01559, LINC01816, LINC01963, LINC02872, LINC02875, LINC02908, LINGO1, LIPG, LIPH, LITAF, LKAAEAR1,
LMBRD1, LMNTD1, LMO1, LMTK3, LOC100126784, LOC100128126, LOC100128288, LOC100128338, LOC100128531, LOC100128682, LOC100128787, LOC100129480, LOC100129662, LOC100129722, LOC100129794, LOC100130197, LOC100130238, LOC100130451, LOC100130581, LOC100131138, LOC100131193, LOC100131347, LOC100131733, LOC100132111, LOC100133286,
LOC100270804, LOC100271702, LOC100271832, LOC100287177, LOC100287616, LOC100288974, LOC100289509, LOC100289650, LOC100292680, LOC100422737, LOC100498859, LOC100499466, LOC100499489, LOC100505483, LOC100505633, LOC100505681, LOC100505715, LOC100505761, LOC100505835, LOC100505876, LOC100505933, LOC100505989, LOC100506068, LOC100506085, LOC100506178,
LOC100506207, LOC100506314, LOC100506385, LOC100506462, LOC100506688, LOC100506776, LOC100506779, LOC100506801, LOC100506810, LOC100506895, LOC100506930, LOC100507003, LOC100507050, LOC100507066, LOC100507300, LOC100507341, LOC100507421, LOC100507582, LOC100507584, LOC100628307, LOC100652791, LOC100653515, LOC143188, LOC145474, LOC146336,
LOC150197, LOC152225, LOC153910, LOC155060, LOC158572, LOC170425, LOC257358, LOC282997, LOC283089, LOC283392, LOC284023, LOC284276, LOC284801, LOC284837, LOC285084, LOC285375, LOC285626, LOC286186, LOC286189, LOC286467, LOC339529, LOC339807, LOC386597, LOC386758, LOC388553,
LOC392232, LOC400027, LOC400548, LOC401164, LOC401463, LOC440335, LOC440356, LOC440461, LOC440700, LOC494558, LOC554206, LOC63930, LOC643923, LOC643988, LOC644838, LOC644961, LOC645434, LOC646324, LOC646999, LOC648691, LOC653653, LOC727710, LOC728084, LOC728392, LOC728558,
LOC728606, LOC728819, LOC728978, LOC729609, LOC729911, LOC730755, LOC84931, LOXL2, LOXL3, LOXL4, LPAR5, LPCAT2, LPIN1, LPL, LRFN3, LRFN5, LRGUK, LRP1B, LRRC10B, LRRC15, LRRC31, LRRC36, LRRC37A5P, LRRC55, LRRC56,
LRRC59, LRRC71, LRRC73, LRRC75B, LRRCC1, LRRN1, LRRN4, LRRN4CL, LSM10, LSM12, LSM6, LSR, LY6S-AS1, LY75, LY75-CD302, LY96, LYL1, LYNX1, LYPD1, LYPD4, LYPD5, LYPD6, LYPLA1, LYRM9, LYSMD2,
LYVE1, MACROH2A2, MAGED1, MAGED2, MAGEE2, MAGEH1, MAJIN, MAL, MAL2, MALL, MAN2A2, MAN2C1, MAOA, MAP1LC3B2, MAP1LC3C, MAP3K11, MAP6, MAP7D2, MAP9, MAPK10, MAPK11, MAPK15, MAPKAP1, MAPKBP1, MAPRE3

Gene list: H3K4me1 A549 hg19
